Organism: Homo sapiens
Source: Alliance of Genome Resources disease annotations
Evidence codes: IAGP association of genotype and phenotype

Associated genes (1):
- PIK3CA (phosphatidylinositol-4,5-bisphosphate 3-kinase catalytic subunit alpha): implicated, IAGP PMID:22522847

Disease: cutaneous Paget's disease
A skin carcinoma that is characterized by infiltration of the skin by neoplastic large cells with abundant pale cytoplasm and large nuclei with prominent nucleoli.
Identifier: DOID:3450
Synonyms: cutaneous Paget disease; Extra Mammary Paget's Disease; extramammary Paget's disease; extra mammary Paget disease; extramammary Paget disease; extra-mammary Pagets disease
Parent terms: is a adenocarcinoma; is a skin carcinoma; is a Ductal, Lobular, and Medullary Neoplasms
